microRNA set: OSTM1
Species: Homo sapiens
Database: miEAA, miRTarBase mature

microRNAs (90):
- hsa-let-7b-5p
- hsa-miR-374b-5p
- hsa-miR-6807-3p
- hsa-miR-760
- hsa-miR-6748-3p
- hsa-miR-6881-5p
- hsa-miR-5195-5p
- hsa-miR-129-5p
- hsa-miR-217-5p
- hsa-miR-140-5p
- hsa-miR-20a-5p
- hsa-miR-373-3p
- hsa-miR-4667-3p
- hsa-miR-138-1-3p
- hsa-miR-6795-5p
- hsa-miR-106a-5p
- hsa-miR-6895-3p
- hsa-miR-6083
- hsa-miR-149-5p
- hsa-miR-515-5p
- hsa-miR-106a-3p
- hsa-miR-410-3p
- hsa-miR-6887-3p
- hsa-miR-519d-5p
- hsa-miR-6817-3p
- hsa-miR-548ah-5p
- hsa-miR-520f-3p
- hsa-miR-106b-5p
- hsa-miR-520d-3p
- hsa-miR-593-3p
- hsa-miR-3672
- hsa-miR-5699-3p
- hsa-miR-520a-3p
- hsa-miR-302b-3p
- hsa-miR-4418
- hsa-miR-200c-3p
- hsa-miR-8057
- hsa-miR-5579-3p
- hsa-miR-6515-3p
- hsa-miR-6835-5p
- hsa-miR-369-3p
- hsa-miR-17-5p
- hsa-miR-155-5p
- hsa-miR-8055
- hsa-miR-3064-5p
- hsa-miR-6864-3p
- hsa-miR-660-3p
- hsa-miR-6504-5p
- hsa-miR-520b-3p
- hsa-miR-20b-5p
- hsa-miR-1236-3p
- hsa-miR-302c-3p
- hsa-miR-6887-5p
- hsa-miR-509-3-5p
- hsa-miR-200b-3p
- hsa-miR-429
- hsa-miR-509-5p
- hsa-miR-942-5p
- hsa-miR-6798-3p
- hsa-miR-4796-3p
- hsa-miR-125a-5p
- hsa-miR-7109-5p
- hsa-miR-624-3p
- hsa-miR-520c-3p
- hsa-miR-4524a-3p
- hsa-miR-26b-5p
- hsa-miR-208a-5p
- hsa-miR-302d-3p
- hsa-miR-526b-3p
- hsa-miR-4421
- hsa-miR-6822-3p
- hsa-miR-302a-3p
- hsa-miR-6882-3p
- hsa-miR-6885-5p
- hsa-miR-519e-5p
- hsa-miR-302e
- hsa-miR-8084
- hsa-miR-7110-3p
- hsa-miR-519d-3p
- hsa-miR-6873-3p
- hsa-miR-372-3p
- hsa-miR-3609
- hsa-miR-664a-5p
- hsa-miR-520e-3p
- hsa-miR-4794
- hsa-miR-208b-5p
- hsa-miR-5695
- hsa-miR-328-5p
- hsa-miR-93-5p
- hsa-miR-6818-3p
